Organism: Homo sapiens
Source: Enrichr library Rare Diseases AutoRIF Gene Lists
Set type: genes associated with a disease
Resource: https://amp.pharm.mssm.edu/geneshot/

Genes (42):
ACD AGA APC ARC ASL BAD C4B CD4 CFTR CHUK CYP2C9 EFNB2 ERCC5 F10 F7 FGA FGB FGG GGCX GLA INA INS IRF2 IRF7 LAT
LMAN1 MAG MARS1 OAT PF4 PGD RHD TAT TES TF TFPI TKT TLE5 TNF TTPA VKORC1 VWF

Gene set: Proconvertin deficiency congenital
